GO term: regulation of skeletal muscle fiber development
Species: Gallus gallus
Database: Gene Ontology annotations
Description: Any process that modulates the frequency, rate or extent of skeletal muscle fiber development. Muscle fibers are formed by the maturation of myotubes. They can be classed as slow, intermediate/fast or fast.
Identifier: GO:0048742
Synonyms: regulation of skeletal muscle fibre development; regulation of skeletal myofiber development; regulation of skeletal myofibre development
Parent terms: is a regulation of myotube differentiation; is a regulation of cell development
Regulates: regulates skeletal muscle fiber development
Child terms with annotated genes: positive regulation of skeletal muscle fiber development (5)
Aspect: biological process
Evidence codes: IBA biological aspect of ancestor; ISS sequence or structural similarity

Genes annotated directly (2):
- FBXO22 (F-box protein 22): involved in, IBA
- HDAC9 (histone deacetylase 9): involved in, ISS

Further genes annotated to more specific terms (5):
- LMOD3 (leiomodin 3)
- MYF5 (myogenic factor 5)
- MYF6 (myogenic factor 6)
- MYOD1 (myogenic differentiation 1)
- MYOG (myogenin)
